Gene list: MP_ABNORMAL_CEREBELLAR_GRANULE_LAYER_MORPHOLOGY
Species: Mus musculus
Database: MSigDB 2026.2.Mm, Mammalian Phenotype Ontology
Description: any structural anomaly of the innermost cortical layer of the cerebellum; contains densely packed small neurons, mostly granule cells with some Golgi cells are found at the outer border
Exact source: MP:0000886

Members (85):
Abl1 Acp2 Adgrg1 Afg3l2 Agtpbp1 Ahi1 Aifm1 Akt3 Ap5z1 Apc2 Ass1 Astn1 Atm Atp1b2 Atp2b2 Atrn Bicd2 Cacna1a Casp3 Cbln1 Ccnd2 Cdk5r1 Cers2 Cit Clcc1
Cntn1 Cp Cstb Ctnna2 Dab1 En2 Fzd4 Gas1 Gm2a Grid2 Grin2c Hgs Hivep2 Htra2 Kcnd3 Kcnj6 Kndc1 Krt1 Lgi1 Lyst Mast1 Mecp2 Msx2 Mthfr Myh10
Neurod4 Nfia Nfib Nr1d1 Pax6 Pdyn Pex2 Pianp Plp1 Plxna2 Plxnb2 Pomk Pou1f1 Ppt2 Prkab1 Psap Pura Rb1 Reln Rogdi Rora Rpl27a Scn8a Sema4c Serpine2
Sorcs2 Ten1 Tmem176b Tnik Trp53 Tubb4a Unc5c Usp14 Wdr81 Wwox
